Colon HCC-2998 BTO:0003322 P0001568
Homo sapiens, Enrichr library ProteomicsDB 2020

Set type: proteins with high abundance in a cell line or tissue by mass spectrometry
Resource: https://www.proteomicsdb.org/

Genes (408):
OXSM, CES2, RETSAT, GIPC2, AHCY, MPP2, HADH, MPDU1, REST, MTRF1, L2HGDH, SREBF2, KIF5B, MT-CO2, SLC12A2, HELZ, HADHB, PTAR1, CAPN1, ETFB, MARS2, TYSND1, CCDC102A, HSPD1, DPY19L1,
SNX14, PCLO, STAP2, MAN2C1, PIK3C2G, SPTLC1, NCLN, TMEM259, ACTG1, PDSS2, EPCAM, DPEP1, ITGA6, MIPEP, DAZAP1, VPS35, UBA1, MTHFD1, CLDN7, WDR81, PAICS, GLS, FUCA2, ACE, TECR,
SIK2, ACO2, IDE, ATL3, HSD17B4, CYP4F22, DGAT1, MAOA, YEATS2, ITGB4, RC3H1, POMK, LETM1, CLDN3, VIL1, S100A14, ACOT2, CKMT1B, ABHD10, HYOU1, SLC25A24, COXFA4L3, TPCN1, TRERF1, FBXO11,
KDELR2, PDIA6, KYAT3, IDH1, LRRC1, SYNE1, DDC, TAB3, GALNT4, PAFAH2, KHSRP, CDS1, PLXNA2, TBL2, HKDC1, CAND1, BZW2, ERP44, ATP1B1, TST, PDIA4, YARS2, INTS15, MAFK, TP53I11,
ELOVL5, ACTB, TRAM1, OLA1, FAM117B, ITGB8, TUBB3, NDEL1, PTPRK, TMT1B, ATP10D, HSP90B1, KDM6A, SSB, IL6ST, RAB40C, EI24, PHF21A, ASS1, THAP2, LONP1, PROX1, LAMP1, DDAH1, EPPK1,
CYB5B, RAB10, KRT10, ALDH1B1, MEST, AHDC1, CTNNA2, GPD2, MLEC, FAAP100, HEPH, BARD1, C9orf43, ADAT1, IDH2, TRAP1, CYB5R3, MSH5, PLS1, CNDP2, RAB25, GANAB, TBC1D8B, RTN4, COX5A,
DOLK, KRT8, CCT6B, IQSEC2, ACY1, MDH2, EPC1, FH, KBTBD11, DPP4, GOLGA2, KRT19, MACC1, MPV17L2, TMEM62, SLC25A3, NDUFAF5, HIGD1A, DDX39B, ARL6IP5, CBFA2T2, DNM2, PXMP4, ETF1, ARHGAP31,
NPEPPS, ANXA13, DAD1, PMPCB, MCTP1, CTBP2, ALDH2, MMUT, KRTCAP2, SLC67A1, BTD, OSBP, TMEM147, ALG12, RNPEP, ARHGAP1, GDI2, CYP51A1, RNF40, NEFM, COX16, GDPD1, KPNB1, SPTBN1, FKBP9,
KRT18, LSS, PA2G4, PSPC1, JUP, ENO1, RGL2, LGALS4, CLCC1, AIFM1, GALK2, NUBPL, SSBP1, GPA33, UGGT1, CASZ1, SYPL1, MCCC2, TOMM70, EIF4A1, FDFT1, SCP2, CPT2, ACLY, ATP12A,
MBOAT7, BAZ1A, SULT1A3, TM9SF3, ELOVL1, CTNNB1, SIL1, IPO7, TMEM205, ALDH18A1, PROCR, EBP, PDSS1, ALG5, PARS2, HSD17B12, GOT2, SNX13, DLD, GART, ANTXR2, ETFA, TUFM, KCTD14, NRCAM,
XPNPEP3, TFRC, PDCD6IP, UGT8, ACTN4, TBX3, CS, GLA, PIGN, SCG2, FARS2, ALG8, ACOT1, SUCLA2, PHF12, PTCD1, CSPP1, PGD, ZEB1, COL6A1, SLC25A6, DHRSX, ACSL5, AGMAT, LONP2,
USO1, UQCRC1, ZBTB2, PDE12, POLI, EDEM3, VDAC1, MAN1B1, TTC38, PLXNB2, ATP8B1, GCLC, RCC1, DECR2, CDH17, PIP4K2C, TNRC18, CTNNA1, GALNT3, TNRC6C, ERO1A, RDH11, PDIA3, USP6NL, TUBB4B,
GALNT7, AP1M2, GALNT5, MT-ATP6, SDF4, MCM10, DHCR7, APMAP, ARHGAP39, LATS1, MUC13, SURF4, CEP128, LARP6, BDH1, HEXB, H6PD, UQCRC2, C1QBP, SLC2A1, DOLPP1, P4HB, THNSL1, DHRS1, FLNB,
EXD2, BCKDHA, KRT2, TJP3, ALDH3A2, SENP6, ACAA2, GOLT1B, ACADVL, ADAM15, TTC21B, STX3, SND1, HPDL, TRMT2B, ABHD11, PEX13, PCK2, RMND1, GTF2IRD1, HSPA9, KRT20, MT-ND4, KRT79, IARS2,
ALG11, IER3IP1, UFL1, USP40, TTC31, PSENEN, FCER1G, HACD3, TXNDC5, HSD17B11, LYST, SELENOI, ATP5F1B, LACTB2, TMEM33, MGST2, POR, UGT1A6, PLEK2, FNTB, ST14, NEB, NARS1, OPLAH, OAT,
MT-CO1, HMOX2, MTNAP1, LMTK2, MUC1, MINPP1, DHRS7B, NUCB1, HSDL2, ACOX1, ATP1A1, CDC37, IPO5, TSPAN8, PLBD1, SCFD1, MYH14, NCSTN, KDELR1, TOMM6, SLC25A13, HIBADH, CANX, STARD13, GALNS,
RPN2, EPS8L3, DDOST, SFPQ, BCOR, RPN1, MGST1, EVI5
